# L-lysine transmembrane transport

Organism: Rattus norvegicus
Source: Gene Ontology annotations
Aspect: biological process
Evidence codes: IEA electronic annotation; ISO sequence orthology; ISS sequence or structural similarity

The directed movement of L-lysine across a membrane.

Genes annotated directly (10):
- Slc7a9 (solute carrier family 7 member 9): involved in, IEA
- Slc25a2 (solute carrier family 25 member 2): involved in, IEA; ISO
- Slc7a6 (solute carrier family 7 member 6): involved in, IEA
- Slc25a15 (solute carrier family 25 member 15): involved in, ISS; ISO
- Slc7a3 (solute carrier family 7 member 3): involved in, ISO
- Slc25a29 (solute carrier family 25 member 29): involved in, ISS; ISO
- Tmem44 (transmembrane protein 44): involved in, IEA
- Slc66a1 (solute carrier family 66 member 1): involved in, ISO
- Slc7a1 (solute carrier family 7 member 1): involved in, ISO
- Slc7a2 (solute carrier family 7 member 2): involved in, IEA; ISO

Identifier: GO:1903401
Parent terms: is a L-lysine transport; is a L-alpha-amino acid transmembrane transport
Child terms with annotated genes: L-lysine import across plasma membrane (2)
